# abnormal gustatory papilla taste bud morphology

Organism: Mus musculus
Source: Mouse Genome Informatics, Mammalian Phenotype annotations of single-gene genotypes

any structural anomaly of the lingual taste buds found exclusively within gustatory papillae of the tongue, including the circumvallate, foliate, and fungiform papillae

Genes whose perturbation gives this phenotype (6):
- Bdnf (brain derived neurotrophic factor): Bdnf<tm1Jae>/Bdnf<tm1Jae> PMID:15126035; Bdnf<tm1Lfr>/Bdnf<tm1Lfr> PMID:10363708
- Dst (dystonin): Dst<Tg4>/Dst<Tg4> PMID:16289886
- Entpd2 (ectonucleoside triphosphate diphosphohydrolase 2): Entpd2<tm1Srob>/Entpd2<tm1Srob> PMID:23959882
- Ngfr (nerve growth factor receptor (TNFR superfamily, member 16)): Ngfr<tm1Jae>/Ngfr<tm1Jae> PMID:15126035
- Pou2f3 (POU domain, class 2, transcription factor 3): Pou2f3<tm1Abek>/Pou2f3<tm1Abek> PMID:21572433
- Wnt10a (WNT family member 10A): Wnt10a<tm1.1Smr>/Wnt10a<tm1.1Smr> PMID:28589954

Identifier: MP:0006260
Synonyms: abnormal gustatory papillae taste bud morphology; abnormal tongue taste bud morphology
Parent terms: is a abnormal gustatory papillae morphology; is a abnormal taste bud morphology
